Organism: Drosophila melanogaster
Source: Alliance of Genome Resources curated wild-type expression

Genes expressed here (1):
- odd (odd skipped): (embryonic stage 15, in situ reporter) PMID:23749685

Structure: neuroblast BLP
Neuroblast flanking the posterior side of the optic lobe (Pereanu and Hartenstein, 2006).
Identifier: FBbt:00100749
Synonyms: basolateral posterior neuroblast
Parent terms: is a procephalic neuroblast
